# specification of anterior mesonephric tubule identity

Organism: Rattus norvegicus
Source: Gene Ontology annotations
Aspect: biological process
Evidence codes: ISO sequence orthology; ISS sequence or structural similarity

The process in which the tubules of the anterior mesonephros acquire their identity.

Genes annotated directly (1):
- Osr1 (odd-skipped related transcription factor 1): involved in, ISS; ISO

Identifier: GO:0072168
Parent terms: is a specification of mesonephric tubule identity; part of anterior mesonephric tubule development
